Phenotype: mislocalized septum
Species: Schizosaccharomyces pombe
Database: PomBase single-locus phenotype annotations
Description: A physical cellular phenotype in which a cell or hypha has a septum in an abnormal location. The normal location during yeast-form growth is at the midpoint of the long axis of the cell.
Identifier: FYPO:0004293
Synonyms: abnormal septum location; abnormal septum position; mislocalised septum; misplaced septum
Parent terms: is a abnormal septum
Child terms with annotated genes: mislocalized septum during vegetative growth (68); mislocalized septum in stationary phase (2)

Genes whose perturbation gives this phenotype (3):
- cdc15 (F-BAR domain protein Cdc15): cdc15-core4A (amino_acid_mutation, Not assayed or wild type, microscopy) PMID:28784611
- mid1 (anillin-related medial ring protein Mid1): mid1-delta1-506 (partial_amino_acid_deletion, Not assayed or wild type, microscopy) PMID:10930468; mid1-deltaNES (partial_amino_acid_deletion, Not assayed or wild type, microscopy) PMID:10930468; mid1-deltaNES1 (partial_amino_acid_deletion, Not assayed or wild type, microscopy) PMID:10930468; 1 more
- stt4 (1-phosphatidylinositol 4-kinase Stt4): stt4-NGFP (fusion_or_chimera, Not assayed or wild type, microscopy) PMID:28784611

Further genes annotated to more specific terms (67):
acp2, act1, ain1, alp11, amo1, ase1, atb2, avt3, cdc12, cdc16, cdc3, csc1, ctu1, cwf15, duc1, efr3, elp4, erg25, fab1, fkh2, fta4, gef2, gtb1, hos2, imp2,
its3, kgd1, kin1, klp5, mal3, mto1, myo1, nda3, nod1, opy1, par1, pik3, pkd2, plo1, pmp1, pom1, ppa2, ppb1, ppc89, ptc1, pxa1, pxl1, rng2, rng8, rng9,
rsp1, rtn1, sbg1, sds23, sin1, SPOM_SPAC607.02C, sst4, tbf1, tea3, tea4, tor1, tts1, ubc11, vps25, vps32, yop1, ypa2
